PMC2997801__F1
Homo sapiens, Harmonizome dataset PFOCR Pathway Figure Associations 2024

Positioning NFKB in multiple myeloma (Pathway Figure Optical Character Recognition, )

Study: PMC2997801
Link: https://pfocr.wikipathways.org/figures/PMC2997801__F1.html
Set type: pathway
Association: protein-pathway associations extracted from figures in published literature
Measurement: association by literature curation

Genes (9):
- PI3 (peptidase inhibitor 3)
- CD40 (CD40 molecule)
- IGF1R (insulin like growth factor 1 receptor)
- TRAF3 (TNF receptor associated factor 3)
- STAT3 (signal transducer and activator of transcription 3)
- IGF1 (insulin like growth factor 1)
- TRAF2 (TNF receptor associated factor 2)
- CYLD (CYLD lysine 63 deubiquitinase)
- LTBR (lymphotoxin beta receptor)
